Organism: Homo sapiens
Source: miEAA, miRPathDB GO Biological process mature

microRNAs (76):
- hsa-miR-1-3p
- hsa-miR-101-3p
- hsa-miR-1178-5p
- hsa-miR-1181
- hsa-miR-124-3p
- hsa-miR-1255a
- hsa-miR-1255b-5p
- hsa-miR-125a-5p
- hsa-miR-125b-1-3p
- hsa-miR-126-3p
- hsa-miR-128-3p
- hsa-miR-130a-3p
- hsa-miR-133a-3p
- hsa-miR-133b
- hsa-miR-135a-5p
- hsa-miR-138-5p
- hsa-miR-139-5p
- hsa-miR-140-5p
- hsa-miR-143-3p
- hsa-miR-144-3p
- hsa-miR-145-5p
- hsa-miR-146a-5p
- hsa-miR-1471
- hsa-miR-148a-3p
- hsa-miR-152-3p
- hsa-miR-155-3p
- hsa-miR-155-5p
- hsa-miR-181a-5p
- hsa-miR-182-5p
- hsa-miR-185-5p
- hsa-miR-195-5p
- hsa-miR-199a-3p
- hsa-miR-199a-5p
- hsa-miR-200a-3p
- hsa-miR-200b-3p
- hsa-miR-200c-3p
- hsa-miR-203a-3p
- hsa-miR-203a-5p
- hsa-miR-204-5p
- hsa-miR-205-5p
- hsa-miR-206
- hsa-miR-21-5p
- hsa-miR-214-3p
- hsa-miR-218-5p
- hsa-miR-22-3p
- hsa-miR-221-3p
- hsa-miR-223-3p
- hsa-miR-23a-3p
- hsa-miR-27a-3p
- hsa-miR-27a-5p
- hsa-miR-297
- hsa-miR-29a-3p
- hsa-miR-29b-1-5p
- hsa-miR-29b-3p
- hsa-miR-29c-3p
- hsa-miR-31-3p
- hsa-miR-31-5p
- hsa-miR-335-5p
- hsa-miR-34c-5p
- hsa-miR-376c-3p
- hsa-miR-422a
- hsa-miR-429
- hsa-miR-451a
- hsa-miR-4678
- hsa-miR-495-3p
- hsa-miR-497-5p
- hsa-miR-518a-5p
- hsa-miR-527
- hsa-miR-574-3p
- hsa-miR-625-3p
- hsa-miR-630
- hsa-miR-6716-3p
- hsa-miR-6825-3p
- hsa-miR-7-1-3p
- hsa-miR-9-5p
- hsa-miR-96-5p

microRNA set: regulation of locomotion
